Signature: Breast_Yau08_1518genes_OxidativeStress
Species: Homo sapiens
Database: GeneSigDB
Description: Additional File 3. list of genes responsive to each of the eight different MCF7 treatment conditions in a study of the effect of oxidative stress on  ER-positive/PR-positive MCF7 breast cancer cells.  Cells were harvested 72 hours after estrogen deprivation  small-interfering RNA knockdown of ER-alpha  short-term (8 hours) exposure to various oxidant stresses (diamide  hydrogen peroxide  and menadione)  or simultaneous ER-alpha knockdown and oxidant stress
Tissue: Breast
Study organism: Human
Platform: affy_U133A
Source paper: PMID 18631401, TableS31

Genes (1173):
ABCC1, ABCC3, ABCC5, ABCD3, ABCF2, ABCG1, ABCG2, ABHD4, ABLIM1, AC011357.1, AC110619.2, ADCY9, ADD3, ADM, ADORA2B, ADPRM, AEN, AFG2B, AGK, AGMAT, AGO2, AIRIM, AK2, AKAP17A, AKAP5,
AKR1B10, AKR1C2, AKR1C3, AL359259.1, AL603926.3, ALAD, ALDH3A1, ALDH3A2, ALDH4A1, ALDH6A1, ALG13, AMPD2, ANK3, ANKMY2, ANKRD11, ANKRD26, ANP32E, ANXA1, ANXA9, APBB2, APOBEC3B, AQP3, ARAP2, ARC, AREG,
ARHGAP29, ARID5B, ARK2N, ARL6IP5, ARMC9, ARMCX1, ARNT, ARSJ, ASB6, ASB9, ASCL1, ASNS, ASPH, ASPM, ASTN2, ATF2, ATF3, ATG101, ATG9A, ATM, ATP2A2, ATP2A3, ATP5IF1, ATP8A1, ATXN1,
AUNIP, AURKA, AUTS2, AXIN1, AZIN1, B3GNT2, B4GALT4, BATF, BAZ2B, BBOF1, BCAP29, BCL10, BCL2L1, BEGAIN, BHLHE40, BIK, BIRC5, BLNK, BLTP3B, BMAL1, BNIP1, BOP1, BORCS8, BRCC3, BRD4,
BRF2, BRIP1, BRIX1, BTG3, BUB1, BUB1B, BYSL, C11orf24, C11orf71, C14orf132, C1GALT1C1, C1orf54, C3, C3orf52, CA12, CAB39L, CABYR, CADM1, CALCR, CALML4, CALML5, CAMSAP1, CAMTA1, CAP2, CAPG,
CARS1, CASP6, CASP8, CBFA2T3, CBR3, CCDC170, CCDC86, CCN1, CCN2, CCNA1, CCNA2, CCNB2, CCND3, CCNG2, CCNO, CD24P4, CD44, CD55, CDC25C, CDC42EP2, CDC42EP3, CDC42EP4, CDCA3, CDH18, CDK14,
CDK19, CDK2, CDK20, CDK5, CDK7, CDKN1A, CDKN2AIP, CDKN2C, CDKN2D, CEBPB, CEBPD, CEBPG, CEMIP2, CENPA, CENPC, CENPE, CENPF, CENPI, CEP350, CEP43, CEP57, CERK, CERS4, CETN3, CHAC1,
CHMP1B, CHORDC1, CHPT1, CHST1, CHST12, CKAP2, CLCA2, CLCF1, CLDN1, CLDN3, CLDND1, CLK3, CLMN, CLN3, CLN8, CNOT8, CNPY2, COA7, COBLL1, COMMD3, COPS2, COQ10B, COQ8A, CPM, CPT2,
CRAT, CRELD1, CRIM1, CRLF3, CRYBG1, CRYZL1, CSGALNACT1, CSGALNACT2, CSNK1A1, CSNK1E, CSTA, CTDSP1, CTDSPL, CTNND2, CTSV, CUL4B, CUTC, CX3CL1, CXCR4, CYBRD1, CYFIP2, CYLD, CYP1A1, CYP1B1, CYP2R1,
CYP4B1, CYP4F11, DAB2, DAPK1, DBP, DCAF16, DCAF6, DCPH1, DCTD, DDAH1, DDAH2, DDIT3, DDX10, DDX18, DDX21, DEPDC1, DESI1, DGCR8, DHFR, DIO1, DIP2C, DKC1, DLG1, DLG3, DLGAP5,
DLX2, DMD, DMXL1, DNAJB1, DNAJB4, DNAJB6, DNAJB9, DNAJC12, DNAJC2, DNAJC22, DNMBP, DNTTIP2, DOLK, DPH2, DPYD, DRAM1, DRC8, DSN1, DTNA, DUSP1, DUSP14, DUSP2, DUSP3, DUSP4, DUSP5,
DUSP6, DYRK2, DZIP3, E2F5, E2F8, ECI2, EDC3, EDN1, EEF2KMT, EFEMP1, EFNA1, EFNA3, EFNB2, EFNB3, EGFR, EGR1, EGR3, EHF, EIF1, EIF1AX, EIF3J, EIF5, ELAPOR1, ELF4, ELF5,
ELK4, ELL2, ELOVL2, EMP1, ENC1, EPHA2, EPHA4, EPOR, EPS8L1, ERBB3, ERBB4, ERO1A, ESPL1, ESR1, ETS2, ETV5, F2RL1, F3, FADS1, FAM111A, FAM13A, FAM86B1, FAS, FBXO3, FECH,
FFAR2, FGF13, FGFR2, FHIT, FHL1, FHL2, FILIP1L, FJX1, FKBP1B, FMO5, FOLR1, FOS, FOSL1, FOSL2, FOXC1, FOXN3, FOXO1, FRAT1, FST, FTH1, FUT3, FUT4, FUT8, FZD1, FZD2,
FZD7, GABARAPL1, GABARAPL3, GABPB1, GAD1, GADD45A, GADD45B, GADD45G, GAL, GALK2, GALNT12, GARS1, GAS2L1, GATM, GCFC2, GCLC, GCLM, GDF15, GDPD3, GEM, GET1, GFPT2, GFRA1, GHR, GLCE,
GLT8D1, GLUD2, GM2A, GMPR2, GNA13, GNL2, GNMT, GPATCH2L, GPC1, GPER1, GPR137B, GPR19, GPR87, GPRC5A, GPX2, GRB14, GRPEL1, GTPBP4, GTSE1, GUSBP3, GYG2, H1-0, H1-10, H2AC11, H2AC17,
H2AC6, H2AJ, H2BC10, H2BC21, H2BC4, H2BC5, H2BC6, H2BC7, H2BC8, H2BC9, H3C10, H3C6, H4C15, HBEGF, HCAR3, HCFC1R1, HCFC2, HDAC4, HEATR1, HEMK2, HEXIM1, HIBCH, HK2, HMGCR, HMGCS1,
HMGCS2, HMMR, HMOX1, HNRNPA1, HNRNPH2, HNRNPH3, HOXB7, HOXB8, HOXC6, HPCAL1, HS2ST1, HSD17B11, HSPA13, HSPA1A, HSPA1B, HSPA4L, HSPA6, HSPB8, HSPBAP1, HSPH1, ICOSLG, ID2, IDS, IER3, IER5,
IFIH1, IFITM1, IFNGR1, IFRD1, IFT74, IFT81, IGF1R, IGFBP3, IGFBP5, IGSF3, IL15RA, IL1R1, IL6R, ING4, INPP1, IPO7, IQCB1, IRS2, ISG15, ISG20, ISOC1, ITGB6, ITPKB, ITPR1, ITPR2,
ITPRID2, JADE1, JAG1, JAK2, JMJD6, JUN, JUNB, JUP, KANK1, KAT6B, KB-1183D5.9, KBTBD4, KCNJ8, KCTD13, KCTD5, KDM6B, KHDC4, KHDRBS1, KIF11, KIF15, KIF18A, KIF20A, KIF22, KIF23, KIF3C,
KIF4A, KITLG, KLC1, KLF10, KLF11, KLF3, KLF4, KLF6, KLHL21, KLHL22, KMO, KNTC1, KPNA4, KRT16, KRT81, KYNU, LAD1, LAMB1, LARP4, LDAH, LDLR, LDLRAD4, LGALS3BP, LGALS8, LHX2,
LIF, LIMA1, LIMD1, LIMK2, LIN37, LIPG, LMCD1, LMO3, LONRF3, LPIN1, LRBA, LRFN4, LRP12, LRP8, LRRC1, LRRK1, LSG1, LSM14A, LTBP1, LY6G5C, LYN, LYPD1, LYST, MACIR, MACROH2A1,
MAFB, MAFF, MAFG, MAK16, MALL, MANF, MANSC1, MAOA, MAP1B, MAP1LC3B, MAP2, MAP2K3, MAP2K6, MAP3K1, MAP3K14, MAPK10, MAPK6, MAPRE2, MARCKS, MCC, MCF2L, MDM2, ME1, MECOM, MED16,
MEIS2, MELK, METTL1, MGA, MGAT2, MGLL, MID1, MIEF1, MINDY1, MIR22HG, MKI67, MLF1, MMACHC, MOCOS, MOK, MPHOSPH9, MPPED2, MRPS12, MRPS14, MSH2, MSX1, MT1F, MT1X, MT2A, MTCL1,
MTF1, MTHFD2, MTMR2, MTPAP, MTRR, MTSS1, MTUS1, MUC1, MVD, MXD1, MXD3, MXI1, MYB, MYC, MYCN, MYH10, MYO10, MYRIP, NAA40, NAIP, NAMPT, NAMPTP1, NASP, NAT1, NBEAL2,
NBR1, NCAM2, NCAPD2, NCAPD3, NCAPG, NCOA1, NCOA2, NDC80, NDRG1, NDRG2, NDUFAF4, NECAB2, NEDD9, NEK1, NEK2, NET1, NFE2L2, NFIB, NFIL3, NFRKB, NINJ1, NIP7, NKRF, NKX3-1, NLE1,
NME7, NMRK1, NOC3L, NOL6, NOL8, NOLC1, NOP16, NOP2, NPC1, NPY1R, NR2F2, NR4A1, NRBP1, NREP, NRP1, NSL1, NSMCE4A, NSMF, NT5DC2, NUAK1, NUAK2, NUDT3, NUDT6, NUFIP1, NUMA1,
NUP153, NUP58, NUP85, NUSAP1, OBSL1, OGA, OIP5, OLFML3, ORAI3, OSER1, OSGEPL1, OSGIN1, OSGIN2, OSMR, OSR2, OVOL2, P2RY6, PAK1IP1, PALLD, PALMD, PARP8, PARPBP, PATZ1, PAWR, PBX1,
PBXIP1, PCDH9, PCLAF, PCOLCE2, PCSK6, PCYOX1, PDCD11, PDCD2, PDCD4, PDE3B, PDE4DIP, PDLIM5, PDZK1, PDZRN3, PELO, PEX11A, PEX5, PGAP1, PGM3, PHLDA1, PHLDA2, PICALM, PIGB, PIGL, PIGV,
PIK3R1, PIM1, PIN4, PKIA, PLAGL1, PLAUR, PLBD1, PLCB4, PLCH1, PLCL1, PLCXD1, PLEK2, PLEKHA5, PLK2, PLK3, PLK4, PLLP, PLPP1, PMAIP1, PMP22, PNN, PNO1, POFUT2, POGLUT2, POLR1C,
POLR1G, POLR3D, POP1, POPDC3, POT1, PPAT, PPIF, PPM1H, PPME1, PPOX, PPP1R15A, PPP1R3C, PPP2R5C, PPP2R5D, PPP3R1, PPRC1, PQBP1, PRELID3A, PRIM2, PRKAB1, PRKAG2, PRKAR2B, PRKD2, PRMT2, PRNP,
PRR15L, PRR3, PRR5, PRSS8, PSCA, PSRC1, PTEN, PTGER4, PTP4A1, PTPN13, PTPRE, PTRH2, PUM3, PUS1, PUS7, PVR, PWP1, PWP2, PXDC1, PXMP4, PYCR3, PYROXD1, PZP, QKI, QTRT2,
RAB26, RAB27B, RAB29, RAB32, RAB4A, RABGAP1L, RABGGTB, RAD51B, RAI14, RALGPS1, RAMP1, RAP1GAP, RAP2B, RASSF1, RBBP6, RBL2, RBM12, RBM38, RBMS1, RCN1, RECQL, REEP1, REEP5, REL, RFC4,
RFX5, RGCC, RGS16, RGS2, RGS20, RHOB, RHOBTB3, RIOK3, RIPK4, RIT1, RMND1, RNASE4, RNASET2, RND1, RNF114, RNF126, RNF216, RNF43, RNF44, RNFT2, RP11-546D6.2, RP4-564F22.2, RP4-788L13.1, RPGR, RPL37A,
RPP40, RPS6KA5, RRP1, RRP12, RRP15, RRP1B, RRP7A, RRP9, RRS1, RSL1D1, RUNDC3B, RWDD2A, RXYLT1, S100P, SALL2, SAP30, SAT1, SATB1, SAXO6, SCARB2, SDC2, SEC14L2, SECISBP2L, SEH1L, SEL1L3,
SEMA3D, SEMA3F, SEMA5A, SENP5, SERINC4, SERPINB1, SERPINB8, SERPINE1, SERPINE2, SERTAD2, SETD4, SF3B3, SFN, SFPQ, SGCE, SGK1, SGK3, SGPP1, SH2D3A, SH3TC1, SHB, SHH, SHMT1, SHROOM2, SIK1,
SIK3, SINHCAF, SIVA1, SKAP2, SKP2, SLC11A2, SLC12A2, SLC12A7, SLC15A2, SLC16A1, SLC16A5, SLC25A12, SLC25A15, SLC25A17, SLC25A28, SLC25A32, SLC27A6, SLC2A1, SLC30A1, SLC31A2, SLC35D1, SLC35F2, SLC36A1, SLC39A14, SLC39A8,
SLC3A2, SLC46A3, SLC48A1, SLC4A7, SLC6A6, SLC7A1, SLC7A11, SLC7A5, SLIT1, SMAD3, SMAD6, SMARCA2, SMARCC2, SMARCE1, SMCO4, SMOX, SMPD1, SMPDL3A, SMURF1, SMYD5, SNAI1, SNAP23, SNAPC4, SNORA32, SOCS2,
SOS2, SOX12, SOX2, SOX3, SPAG5, SPATA20, SPC25, SPDEF, SPOP, SPRY4, SPSB1, SQSTM1, SREBF1, SRGAP2, SRRT, SRSF7, SSBP2, SSBP3, SSX2IP, ST3GAL1, ST6GALNAC2, ST6GALNAC5, ST7, STARD13, STAT4,
STC2, STK17A, STK32B, STK38, STOM, STON1, STS, STX1A, STX3, SUCO, SULF1, SUOX, SUPV3L1, SUSD4, SYBU, SYNGR1, SYNJ2BP, SYT1, SYTL2, TACC1, TACC3, TAF1A, TAF1D, TAF6L, TAGLN,
TARS2, TASOR2, TBC1D5, TBC1D9, TBX3, TCF3, TCF7L1, TCOF1, TECR, TES, TESK2, TFAP2A, TFAP2B, TFB2M, TFPI, TGDS, TGFA, TGFBI, TGIF1, THAP10, THBD, THBS1, THUMPD2, THYN1, TIMP3,
TIPARP, TJP3, TLCD3A, TM4SF1, TM7SF2, TM7SF3, TMA16, TMED5, TMEFF1, TMEM14A, TMEM158, TMEM187, TMEM231, TMEM267, TMEM40, TMEM41B, TMSB15A, TMSB15B, TMT1A, TNFAIP8, TNFRSF10B, TNFRSF12A, TNFRSF1A, TNFRSF21, TNFSF10,
TNFSF15, TNFSF9, TOP2A, TOX3, TPBG, TPK1, TPST2, TPX2, TRAF3, TRAF5, TRAFD1, TRAK2, TRGC2, TRIB1, TRIB3, TRIM13, TRIM16L, TRIM27, TRIM52, TRIO, TRMT1, TRMT61A, TSC22D2, TSC22D3, TSEN2,
TSKU, TSPAN12, TSPAN4, TSPYL4, TTC17, TTK, TTLL5, TUBB2A, TUFT1, TWNK, TWSG1, TXLNG, TXNIP, TXNL4B, TXNRD1, UBA5, UBE2G2, UBIAD1, UBR7, UBXN8, UCHL1, UCK2, UGDH, UGT1A1, UNKL,
UPF1, UPK1A, UPP1, URB2, USP3, USP34, UST, UTP14A, UTP14C, UTP20, UTP25, UTP3, VAV3, VDR, VEGFA, VGLL1, VIM, VIPR1, VPS13B, VTCN1, WASHC3, WDR12, WDR3, WDR33, WDR43,
WNT5A, WRAP53, WWTR1, XRCC1, YAP1, YARS1, YIPF6, YJU2B, YLPM1, YRDC, ZBED8, ZBTB14, ZC3HAV1, ZFAND5, ZFP36, ZFP36L1, ZFP36L2, ZFYVE26, ZHX2, ZMYM3, ZMYM5, ZNF165, ZNF174, ZNF195, ZNF202,
ZNF23, ZNF239, ZNF248, ZNF263, ZNF274, ZNF33B, ZNF354A, ZNF419, ZNF444, ZNF467, ZNF473, ZNF480, ZNF512B, ZNF532, ZNF552, ZNF593, ZNF688, ZNF750, ZNHIT6, ZPR1, ZPR1P1, ZSCAN16, ZYX
